# TG(20:4(8Z,11Z,14Z,17Z)/14:0/20:5(5Z,8Z,11Z,14Z,17Z))

Organism: Homo sapiens
Source: Harmonizome dataset HMDB Metabolites of Enzymes
Set type: metabolite
Association: protein-metabolite associations by manual literature curation
Measurement: association by literature curation

Genes (34):
- LPL (lipoprotein lipase)
- LIPF (lipase F, gastric type)
- PNPLA4 (patatin like domain 4, phospholipase and triacylglycerol lipase)
- MTTP (microsomal triglyceride transfer protein)
- CETP (cholesteryl ester transfer protein)
- APOA5 (apolipoprotein A5)
- MGLL (monoglyceride lipase)
- MOGAT3 (monoacylglycerol O-acyltransferase 3)
- PNLIPRP1 (pancreatic lipase related protein 1)
- CES1 (carboxylesterase 1)
- CEL (carboxyl ester lipase)
- PNLIP (pancreatic lipase)
- PNPLA3 (patatin like domain 3, 1-acylglycerol-3-phosphate O-acyltransferase)
- CPT1A (carnitine palmitoyltransferase 1A)
- MOGAT1 (monoacylglycerol O-acyltransferase 1)
- APOC3 (apolipoprotein C3)
- LIPG (lipase G, endothelial type)
- DGAT1 (diacylglycerol O-acyltransferase 1)
- APOE (apolipoprotein E)
- PNLIPRP2 (pancreatic lipase related protein 2 (gene/pseudogene))
- APOA4 (apolipoprotein A4)
- LIPC (lipase C, hepatic type)
- PLB1 (phospholipase B1)
- P4HB (prolyl 4-hydroxylase subunit beta)
- SLC27A1 (solute carrier family 27 member 1)
- APOA1 (apolipoprotein A1)
- LIPA (lipase A, lysosomal acid type)
- CPT1B (carnitine palmitoyltransferase 1B)
- CPT2 (carnitine palmitoyltransferase 2)
- CD36 (CD36 molecule (CD36 blood group))
- DGAT2 (diacylglycerol O-acyltransferase 2)
- APOB (apolipoprotein B)
- MOGAT2 (monoacylglycerol O-acyltransferase 2)
- LIPE (lipase E, hormone sensitive type)

Link: http://www.hmdb.ca/metabolites/HMDB55537
